Organism: Arabidopsis thaliana
Source: Gene Ontology annotations
Aspect: molecular function
Evidence codes: IDA direct assay

Genes annotated directly (2):
- GSTF6 (glutathione S-transferase 6): enables, IDA PMID:21631432
- GSTF2 (glutathione S-transferase PHI 2): enables, IDA PMID:21631432

GO term: quercitrin binding
Binding to quercitrin.
Identifier: GO:2001227
Parent terms: is a anion binding; is a flavonoid binding; is a carbohydrate derivative binding
